phosphatidylinositol-3,4-bisphosphate 4-phosphatase activity
Drosophila melanogaster, Gene Ontology annotations

Catalysis of the reaction: 1-phosphatidyl-1D-myo-inositol 3,4-bisphosphate + H2O = 1-phosphatidyl-1D-myo-inositol 3-phosphate + phosphate.

Identifier: GO:0016316
Parent terms: is a phosphatidylinositol phosphate 4-phosphatase activity; is a phosphatidylinositol-3,4-bisphosphate phosphatase activity
Aspect: molecular function
Evidence codes: IBA biological aspect of ancestor; IEA electronic annotation

Genes annotated directly (1):
- CG42271 (uncharacterized protein): enables, IEA; IBA
